# SNU1066

Organism: Homo sapiens
Source: Harmonizome dataset CCLE Cell Line Gene Expression Profiles
Set type: cell line
Association: gene-cell line associations by differential expression of gene across cell lines
Measurement: gene expression by microarray

cell line derived from upper_aerodigestive_tract (Cancer Cell Line Encyclopedia)

High expression (204):
MUC20 TRAFD1 ZNF436-AS1 MAP3K13 RTP4 RBM7 INPP1 NIPBL PREP PRKAA1 PLXDC2 OLR1 STX17 USP31 OTULIN FLJ31356 YBX3 RICTOR ZFAND5 TRIM31 IDO1 C6orf132 CBY2 IL1RAP MMP13
CASP1 PRKCI RAB14 UBD CASTOR3P LPAR6 CCDC127 CAPNS2 PDCD6 TNFSF10 TTC32 GDE1 SPACA9 H2AJ ZFY-AS1 SLC17A8 IFNGR1 CASP4 ZBTB43 ERP44 IRF1 DHRS9 CFB ERP27 CDC14B
SPACDR ITPRIPL2 HOTAIRM1 NANS S100A9 LITAF FMO9P CLDN8 FBXL14 KRT4 PROM2 FRMD3 LOC100507599 ERAP2 SEMA3E LDAF1 S100A7A TLR3 VWA5A CFH GBP2 BPIFB1 TJP2 HRK FOXC1
ST6GALNAC2 CD47 PGLYRP4 ALPG LOC100507316 BCO2 ZKSCAN1 SLC35A1 NRARP PAQR7 PLAG1 CLK4 CASP5 ADAM17 RIOK3 GAPVD1 LOC100507516 SLC1A3 RXRA TRIM4 IRX2 H19 ZSCAN4 LY6D CLCA4
SPOCK3 LOC100129550 RNF39 CROT AAK1 OSTF1 ATP6V1E1 ALPP GABRP EFR3A SPTA1 LOC100630918 TAPBPL MBOAT1 OPA1 DNAJC21 NDFIP2 PPP6C ITFG1 RASL11A ZNF618 GDA RAB9A KIAA0513 GOLPH3
TUT7 IFT38 TP53TG1 CEL TMC4 THAP7-AS1 OTUD1 SIRT5 OLFML2A TMEM60 CFI LCN2 SPRR2A EGR1 HOXA1 FBXO34 GBP4 PRRG4 PAPLN SNCAIP WDR70 CEACAM7 CEBPD GPR87 TSPAN31
DROSHA TNFAIP2 SUSD6 LINC01023 NTN5 PLEKHG3 SLC39A2 GOLM1 LYRM9 LOC100132356 UCA1 TMBIM1 RAB3GAP1 GSDMB APOD ACE2 HOXA-AS2 LOC100506548 GCNT1 CXCL16 PP14571 SERPINB4 MMP10 GBP3 AK8
OSMR MSMB SRPX2 CHMP4C ST3GAL5 CD1D TRAV39 SERPINB10 HES2 SULT1E1 APOL6 CLIC5 WNT10A LOC100507547 CLCA3P JUNB ECHDC3 POU2AF3 RNF141 OSBPL1A KRTAP8-1 CHP2 CTSO ZBTB34 LOC100270804
RABGAP1 SPRR1A LOC100505776 SEC62

Low expression (378):
DPH2, CDC34, CMTM5, MON1A, QTRT1, SLC4A2, ZBTB49, VGF, UTP6, ZC3HC1, SEC22C, RBM28, RNF126P1, TMUB1, LRWD1, ORC5, RRP9, SAC3D1, CCDC107, SSBP1, PDXP, BORCS8, TP53I13, NDUFB2, PRPF3,
ARPC4, LRRC20, APEX1, MRPS21, UBE3C, FN3K, PYCR2, SRRT, ELP6, WFIKKN1, ULK3, LINC00304, NT5C, TPGS1, ZBTB17, PDCD5, DNAJC2, ST6GALNAC4, CCT3, OGG1, AP1S1, DAP3, CCDC28B, LAGE3, VDAC3,
TIMM17A, POLR2F, AEN, SAGE1, TRIM61, SOX3, DEGS1, DHX30, ABCB9, STOML2, SYMPK, CYB561D2, CTPS1, FUZ, IPO4, LSS, TBCB, MBD3, PAF1, DPPA4, PMPCB, SRSF10, LSM3, RNF126, TAF9,
GCC1, MIIP, PPIF, MRPL9, CDK5, DYNC1LI1, UBE2K, DLST, ZNF784, SS18L2, E2F1, CKLF, ZNF366, KRTAP5-9, ABCF2, LRFN4, ABCB6, NXF1, PLA2G2E, ZNF717, ATRIP, DIMT1, MRPS33, PAICS, MNMIP1,
NGDN, HACL1, NDUFAF4, SLC25A19, ABHD14A, JAKMIP1, DDX39A, PUS7, SCN4A, CCDC106, FASTK, FLAD1, NOS2, PRR19, FBN3, ZDHHC6, U2AF2, LOC400958, ZNF777, GPATCH4, TOR3A, SRM, SI, JAML, RBFA,
SHANK1, ACIN1, MRPL24, CSKMT, ISOC2, CCDC9, COX20, SCAF1, ATAD3B, B4GALT2, GLRX2, IMP3, RFX5, CCT2, DBH, TADA3, SKIC8, AMD1, IFT56, UTP11, ENTREP3, TEFM, NAXE, CFAP95, NAT9,
FAM216A, CNOT4, TP53BP1, CHCHD3, TOE1, TINF2, PRMT5, SAP30, NADK, TRMT1, ERC2-IT1, USP36, ABCB8, ZNF793, FEZF2, ALKBH2, MPI, NMUR1, ERCC1, RAF1, NOL6, HILPDA, ATP5ME, FARSA, TMEM259,
RACGAP1P1, FUS, CLRN1-AS1, PIP4P1, KCNK4, PPP1R8, MPHOSPH9, OSGEP, TFPT, IFNG, TUT1, DHX37, ZNF511, NOM1, C2CD3, SNAPC3, PES1, ATP5PF, MRPL37, DLD, PRMT1, CBLL1, DDX56, HSD17B10, PLXNA4,
VKORC1, ATP6V0E2, ARMC10, H2AZ1, CIMIP2C, SUGP1, ZNF473CR, ATAD3A, RRP1, UBTF, SNRNP70, SLC39A14, XRCC1, SNRNP25, NEK9, IGHV3-23, POLG, TCF3, UQCR11, TBC1D29P, TCP1, COPRS, SPATC1, RINT1, GNPAT,
RCHY1, NEDD8, MYLK2, TUBB, EIF1B, SPMIP10, TFB2M, CERS2, NDUFB6, ELK1, PRPF31, UBXN8, FAM47A, SLBP, LTV1, ROM1, GNB2, PET100, ZNHIT1, ANAPC7, ARMC12, NOTCH4, PPOX, MAST2, CNPY3,
KAAG1, KLHL18, SH3BP5L, PIP5K1A, TXNL1, KRT31, SMG9, HSPBP1, ATF5, GMPR2, UROC1, POLR2E, TPRKB, PRCC, TIPIN, NRROS, RABIF, EFCAB12, JAKMIP3, CTU2, ABHD8, SUZ12, TPCN2, SPATA31E1, LOC151174,
UTP14A, CFAP47, CCT6A, TUSC2, ADAT3, GRIK1, RNF220, SGTA, CD320, ASB11, ZSWIM3, RBM6, TELO2, UQCRC1, IFNB1, SEPTIN1, DCLK3, INTS9, POLR3H, LOC340107, RIPPLY2, SLC25A44, UCKL1, CIITA, MRO,
MRPL3, DFFA, JADE1, PRSS53, POLR1E, ENOPH1, HSPA8, SNAPC2, PNRC2, WWC3, SLC4A9, TBC1D21, PRKACA, PRDX3, LINC01551, SWSAP1, RFX7, SLC25A39, FDPS, BRSK2, TRIM3, MRPL34, TRBV7-3, MUS81, THOC5,
HARS1, ZNF800, ATP5IF1, PPAN, RPPH1, ZNF692, SS18, SLC39A3, ACAA2, SLC12A9, IFRD2, MRPS22, SCARNA17, UFC1, FBRS, TUBA4B, CACYBP, COX7A1, LOC100506459, CMC1, POP7, PLEKHJ1, GRK2, IGLV6-57, PCNT,
TTPAL, RIBC1, DENND4B, THAP8, PAGR1, CENPL, HAX1, NABP2, PMVK, BAX, CHAC2, NEURL4, NUP205, OLFML2B, SNHG5, MRPL32, TMEM160, SNRPD2, FZR1, PNP, MMP26, DRC8, ZNF428, NME1, CTSW,
PFDN2, CLEC4G, TMEM145
